PKP2 (Homo sapiens): relations recorded in curated interaction databases

PKP2 interacts with ACTN3 (IntAct/BioGRID) [PMID 32296183]; ACTR3 (BioGRID) [PMID 34079125]; AFDN (BioGRID) [PMID 34079125]; AKAP1 (BioGRID) [PMID 34079125]; AKAP9 (BioGRID) [PMID 30217970]; ANLN (BioGRID) [PMID 31586073]; APC (IntAct/BioGRID) [PMID 26496610]; ARF6 (BioGRID) [PMID 34079125]; ARL13B (BioGRID) [PMID 35844135]; ARMC8 (IntAct/BioGRID) [PMID 29911972, 30482882]; ATG16L1 (BioGRID) [PMID 37689310]; BAG4 (BioGRID) [PMID 34133714]; BDP1 (HPRD) [PMID 11416169]; BMI1 (BioGRID) [PMID 24457600]; BRD8 (BioGRID) [PMID 31753913]; BTF3 (BioGRID) [PMID 33644029]; BTRC (BioGRID) [PMID 36199071]; C11orf52 (BioGRID) [PMID 34079125]; C9orf78 (BioGRID) [PMID 35241646]; CACNG4 (BioGRID) [PMID 33961781]; CAPZB (BioGRID) [PMID 35271311]; CARD9 (IntAct/BioGRID) [PMID 32296183]; CASK (BioGRID) [PMID 30217970]; CASP8 (IntAct) [PMID 34591642]; CAV1 (BioGRID) [PMID 34079125].
PKP2 interacts with CCDC120 (IntAct/BioGRID) [PMID 32296183]; CCDC125 (IntAct/BioGRID) [PMID 32296183]; CCHCR1 (IntAct/BioGRID) [PMID 32296183]; CCL3 (BioGRID) [PMID 33961781]; CDC42 (BioGRID) [PMID 31871319]; CDH1 (BioGRID) [PMID 25468996]; CDKL2 (IntAct/BioGRID) [PMID 32707033]; CECR2 (BioGRID) [PMID 31753913]; CEP135 (BioGRID) [PMID 34079125]; CEP250 (BioGRID) [PMID 23443559]; CFTR (IntAct) [PMID 29924966, 36012204]; CHMP4B (BioGRID) [PMID 31586073]; CIT (BioGRID) [PMID 31586073]; CLEC11A (BioGRID) [PMID 33961781]; CLEC4E (BioGRID) [PMID 34709727]; CLK2 (IntAct/BioGRID) [PMID 23602568]; CTBP1 (BioGRID) [PMID 34133714]; CTNNA1 (BioGRID) [PMID 34079125]; CTNNA3 (IntAct) [PMID 23136403]; CTNNB1 (BioGRID/HPRD) [PMID 11790773, 27684187, 33742119, 34079125]; CUL3 (IntAct/BioGRID) [PMID 21145461]; CXADR (BioGRID) [PMID 34079125]; DCAF4 (BioGRID) [PMID 37689310]; DEPDC1B (IntAct/BioGRID) [PMID 32203420]; DIRAS3 (BioGRID) [PMID 34079125].
PKP2 interacts with DMRTB1 (BioGRID) [PMID 30217970, 34133714]; DROSHA (BioGRID) [PMID 24778252]; DSC1 (BioGRID/HPRD) [PMID 11790773]; DSC2 (BioGRID/HPRD) [PMID 11790773]; DSG1 (BioGRID/HPRD) [PMID 11790773]; DSG2 (BioGRID/HPRD) [PMID 11790773]; DSP (IntAct/BioGRID/HPRD) [PMID 11790773, 25225338]; DUSP4 (IntAct/BioGRID) [PMID 31980649]; ECT2 (BioGRID) [PMID 31586073]; ECT2L (IntAct/BioGRID) [PMID 32203420]; EED (BioGRID) [PMID 24457600]; EFNB2 (IntAct/BioGRID) [PMID 26186194, 28514442]; EGFR (IntAct/BioGRID) [PMID 15657067, 35384245]; EGLN3 (BioGRID) [PMID 26972000]; EIF4ENIF1 (BioGRID) [PMID 34133714]; EPB41L4A (BioGRID) [PMID 34079125]; EPHA4 (IntAct/BioGRID) [PMID 35384245]; EPHA5 (IntAct/BioGRID) [PMID 35384245]; EPHA7 (IntAct/BioGRID) [PMID 35384245]; EPHB6 (IntAct/BioGRID) [PMID 35384245]; ERBB2 (IntAct) [PMID 24189400]; ESRRB (BioGRID) [PMID 24189400]; EXOSC8 (BioGRID) [PMID 34133714]; EYA4 (BioGRID) [PMID 27432908]; FBLIM1 (BioGRID) [PMID 33961781].
PKP2 interacts with FGD2 (IntAct/BioGRID) [PMID 32203420]; FGFR1 (IntAct/BioGRID) [PMID 35384245]; FHL3 (IntAct/BioGRID) [PMID 32296183, 33961781]; FLOT1 (BioGRID) [PMID 34079125]; FLT3 (IntAct/BioGRID) [PMID 35384245]; FOS (IntAct) [PMID 20195357]; FOXA1 (BioGRID) [PMID 30572598]; FOXF2 (BioGRID) [PMID 33961781]; G3BP1 (BioGRID) [PMID 26777405]; GJA1 (BioGRID) [PMID 34079125]; GJD3 (BioGRID) [PMID 34079125]; GNB2 (BioGRID) [PMID 37689310]; GOLGA2 (IntAct/BioGRID) [PMID 32296183]; GPRC5B (BioGRID) [PMID 33961781]; GRIPAP1 (IntAct/BioGRID) [PMID 32296183]; GRN (IntAct/BioGRID) [PMID 26186194, 28514442, 33961781]; GTF2B (BioGRID) [PMID 11416169]; GTF2IRD1 (IntAct/BioGRID) [PMID 26275350]; GTSE1 (IntAct/BioGRID) [PMID 26496610]; HAVCR2 (IntAct/BioGRID) [PMID 28514442, 33961781]; HERC2P9 (BioGRID) [PMID 33961781]; HOOK2 (IntAct/BioGRID) [PMID 32296183]; HSPB2 (IntAct/BioGRID) [PMID 26465331]; HSPB8 (BioGRID) [PMID 33961781]; ILK (IntAct/BioGRID) [PMID 25852190].
PKP2 interacts with JUP (BioGRID/HPRD) [PMID 11790773]; KCNE3 (BioGRID) [PMID 33961781]; KCTD13 (BioGRID) [PMID 33961781]; KIF14 (BioGRID) [PMID 31586073]; KIF20A (BioGRID) [PMID 31586073]; KIF23 (BioGRID) [PMID 31586073]; KIR2DL1 (BioGRID) [PMID 33961781]; KIR2DL4 (BioGRID) [PMID 33961781]; KLC4 (BioGRID) [PMID 30217970]; KLHL40 (IntAct/BioGRID) [PMID 28514442]; KRAS (IntAct/BioGRID) [PMID 30194290, 30639242, 34079125]; KRT14 (IntAct) [PMID 10852826]; KRT18 (IntAct/BioGRID/HPRD) [PMID 10852826]; KRT31 (IntAct/BioGRID) [PMID 32296183, 34133714]; KRT5 (IntAct/BioGRID/HPRD) [PMID 10852826]; KRT8 (IntAct) [PMID 10852826]; L1TD1 (IntAct) [PMID 25702638]; LAMP1 (IntAct/BioGRID) [PMID 29568061, 34079125]; LAMP2 (BioGRID) [PMID 34079125]; LAMP3 (BioGRID) [PMID 34079125]; LAMTOR1 (BioGRID) [PMID 34079125]; LCK (BioGRID) [PMID 34079125]; LMAN1 (BioGRID) [PMID 34079125]; LPAR6 (IntAct/BioGRID) [PMID 26186194, 28514442, 33961781]; LRRC4C (IntAct/BioGRID) [PMID 28514442].
PKP2 interacts with LRRC59 (BioGRID) [PMID 32788342]; LTK (IntAct/BioGRID) [PMID 35384245]; LYN (BioGRID) [PMID 34079125]; MAD2L2 (BioGRID) [PMID 30154076]; MAGOHB (IntAct/BioGRID) [PMID 32296183]; MARCKS (BioGRID) [PMID 34079125]; MARK3 (IntAct/BioGRID/HPRD) [PMID 12941695]; MAST3 (IntAct/BioGRID) [PMID 25852190]; MATR3 (IntAct/BioGRID) [PMID 26496610]; MCM7 (IntAct) [PMID 23764002]; MINDY3 (IntAct/BioGRID) [PMID 26186194, 28514442]; MKI67 (IntAct/BioGRID) [PMID 26949251]; MTUS2 (IntAct/BioGRID) [PMID 25416956, 25910212, 31515488, 32296183]; MYC (BioGRID) [PMID 29467282]; MYO6 (IntAct/BioGRID) [PMID 29467281]; NAAA (BioGRID) [PMID 33961781]; NCKIPSD (IntAct/BioGRID) [PMID 32296183]; NDEL1 (IntAct/BioGRID) [PMID 25416956, 25910212, 30217970]; NRAS (IntAct) [PMID 30194290]; NTAQ1 (IntAct/BioGRID) [PMID 28514442, 33961781]; NTRK2 (IntAct/BioGRID) [PMID 35384245]; NTRK3 (IntAct/BioGRID) [PMID 35384245]; OCLN (BioGRID) [PMID 34079125]; PARD3 (BioGRID) [PMID 34079125]; PCDHGA7 (BioGRID) [PMID 33961781].
PKP2 interacts with PCDHGB1 (IntAct/BioGRID) [PMID 28514442]; PCED1A (BioGRID) [PMID 33961781]; PDGFRA (IntAct/BioGRID) [PMID 35384245]; PDGFRB (BioGRID) [PMID 33961781]; PEX3 (BioGRID) [PMID 34079125]; PGAM5 (BioGRID) [PMID 31536960]; PHIP (BioGRID) [PMID 31753913]; PIBF1 (BioGRID) [PMID 32296183]; PINK1 (BioGRID) [PMID 31300519]; PKHD1 (BioGRID) [PMID 34079125]; PLEKHA4 (BioGRID) [PMID 31091453]; PLEKHG4 (IntAct/BioGRID) [PMID 32296183]; PNMA2 (BioGRID) [PMID 33961781]; POLR3A (BioGRID/HPRD) [PMID 11416169]; POLR3F (HPRD) [PMID 11416169]; PRC1 (BioGRID) [PMID 31586073]; PRKN (BioGRID) [PMID 35256949]; PRMT1 (BioGRID) [PMID 33742119]; PRPS2 (BioGRID) [PMID 33961781]; PTGER3 (IntAct/BioGRID) [PMID 26186194, 28514442, 33961781]; PTPN11 (IntAct) [PMID 35384245]; RAB11A (BioGRID) [PMID 34079125]; RAB2A (BioGRID) [PMID 34079125]; RAB35 (BioGRID) [PMID 34079125]; RAB9A (BioGRID) [PMID 34079125].
PKP2 interacts with RABEP1 (IntAct/BioGRID) [PMID 32296183]; RAC1 (BioGRID) [PMID 31871319]; RAC3 (BioGRID) [PMID 31871319]; RAF1 (BioGRID) [PMID 36244648]; RBM4B (BioGRID) [PMID 33961781]; RBM5 (BioGRID) [PMID 30217970]; RBPMS (BioGRID) [PMID 34133714]; RC3H2 (BioGRID) [PMID 30209976]; RHOA (BioGRID) [PMID 31871319]; RHOB (BioGRID) [PMID 31871319, 34079125]; RHOH (BioGRID) [PMID 31871319]; RHOJ (BioGRID) [PMID 31871319]; RMND5A (BioGRID) [PMID 29911972]; RNF2 (BioGRID) [PMID 24457600]; RNF31 (BioGRID) [PMID 27545878]; ROPN1 (IntAct/BioGRID) [PMID 32296183]; ROR2 (IntAct/BioGRID) [PMID 35384245]; RPGRIP1L (IntAct/BioGRID) [PMID 26638075]; SCARNA22 (BioGRID) [PMID 22751105]; SEC16A (IntAct/BioGRID) [PMID 26496610]; SFN (IntAct/BioGRID) [PMID 15778465, 36931259]; SIRT6 (BioGRID) [PMID 34244565]; SLC14A2 (IntAct/BioGRID) [PMID 28514442]; SMAD9 (BIND/IntAct/BioGRID/HPRD) [PMID 15231748]; SNRNP70 (BioGRID) [PMID 29802200].
PKP2 interacts with SP100 (BioGRID) [PMID 31753913]; SPTA1 (IntAct/BioGRID) [PMID 32296183]; STX7 (BioGRID) [PMID 34079125]; SYNE3 (BioGRID) [PMID 34079125]; TACR1 (IntAct/BioGRID) [PMID 28514442, 33961781]; TACR3 (BioGRID) [PMID 33961781]; TAF1 (BioGRID) [PMID 31753913]; TBCK (IntAct/BioGRID) [PMID 32707033]; TEKT4 (IntAct/BioGRID) [PMID 32296183]; TIPARP (BioGRID) [PMID 35439318]; TMEM17 (IntAct/BioGRID) [PMID 26638075]; TMEM52B (IntAct/BioGRID) [PMID 28514442, 33961781]; TNFRSF19 (IntAct/BioGRID) [PMID 28514442]; TOP3B (BioGRID) [PMID 34709727]; TRIM66 (BioGRID) [PMID 31753913]; TRMT10C (IntAct) [PMID 18984158]; TRNAU1AP (BioGRID) [PMID 33961781]; USP7 (BioGRID) [PMID 33742119]; VHL (BioGRID) [PMID 35205757]; VIM (IntAct/BioGRID) [PMID 10852826, 34133714]; VIRMA (BioGRID) [PMID 29507755]; WWP2 (BioGRID) [PMID 31048545]; YWHAB (IntAct/BioGRID) [PMID 24255178, 28514442, 33961781, 36931259]; YWHAE (IntAct/BioGRID) [PMID 17979178, 35271311, 36931259]; YWHAG (IntAct/BioGRID/HPRD) [PMID 15324660, 28514442, 33961781, 35271311, 36931259].
PKP2 interacts with YWHAH (IntAct/BioGRID) [PMID 17979178, 28514442, 33961781, 36931259]; YWHAQ (IntAct/BioGRID) [PMID 12941695, 28514442, 36931259]; YWHAZ (IntAct/BioGRID) [PMID 12941695, 35271311, 36931259]; ZFPL1 (BioGRID) [PMID 34079125]; ZRANB1 (BioGRID) [PMID 35944360].